Ctenomys porteousi: curated Gene Ontology annotations
Source: UniProt-GOA
Evidence codes: ISS sequence or structural similarity

mitochondrial inner membrane (cellular component, GO:0005743)
- MT-CYB (Cytochrome b): located in, ISS
